Thermomicrobium roseum DSM 5159: curated Gene Ontology annotations
Source: UniProt-GOA
Evidence codes: ISS sequence or structural similarity

glycine-tRNA ligase activity (molecular function, GO:0004820)
- glyQS (Glycine--tRNA ligase): enables, ISS

protein dimerization activity (molecular function, GO:0046983)
- glyQS: enables, ISS
